GO term: negative regulation of natural killer cell activation
Species: Rattus norvegicus
Database: Gene Ontology annotations
Description: Any process that stops, prevents, or reduces the frequency, rate or extent of natural killer cell activation.
Identifier: GO:0032815
Synonyms: down regulation of natural killer cell activation; down-regulation of natural killer cell activation; downregulation of natural killer cell activation; negative regulation of NK cell activation
Parent terms: is a regulation of natural killer cell activation; is a negative regulation of lymphocyte activation
Regulates: negatively regulates natural killer cell activation
Child terms with annotated genes: negative regulation of natural killer cell differentiation (5)
Aspect: biological process
Evidence codes: IEA electronic annotation; ISO sequence orthology

Genes annotated directly (2):
- Pibf1 (progesterone immunomodulatory binding factor 1): involved in, IEA; ISO
- Rhbdd3 (rhomboid domain containing 3): acts upstream of or within, ISO

Genes annotated directly: involved in, ISO (7):
- Clec12a (C-type lectin domain family 12, member A)
- Clnk (cytokine-dependent hematopoietic cell linker)
- Fgr (FGR proto-oncogene, Src family tyrosine kinase)
- Havcr2 (hepatitis A virus cellular receptor 2)
- Lgals5 (galectin 5)
- Mill1 (MHC I like leukocyte 1)
- RT1-A2 (RT1 class Ia, locus A2)

Further genes annotated to more specific terms (5):
- Pglyrp2 (peptidoglycan recognition protein 2)
- Pglyrp1 (peptidoglycan recognition protein 1)
- Pglyrp3 (peptidoglycan recognition protein 3)
- Pglyrp4 (peptidoglycan recognition protein 4)
- LOC134485743 (peptidoglycan recognition protein 3-like)
